Organism: Gallus gallus
Source: miEAA, GO Annotations indirect mature

microRNAs (1):
gga-miR-16-5p

microRNA set: extrinsic apoptotic signaling pathway in absence of ligand (GO:0097192)
